Organism: Mus musculus
Source: Alliance of Genome Resources curated wild-type expression
Aspect: anatomical structure

Genes expressed here (4):
- Calb2 (calbindin 2): (TS26, immunohistochemistry) PMID:22371696; (TS26, RNA in situ) PMID:22371696; 1 more
- Gbx2 (gastrulation brain homeobox 2): (TS26, RNA in situ) PMID:22371696
- Kirrel3 (kirre like nephrin family adhesion molecule 3): (TS25, RNA in situ) PMID:15908127
- Lhx2 (LIM homeobox protein 2): (TS26, RNA in situ) PMID:22371696

Further genes annotated to more specific terms (58):
Ahi1, Alk, Bcl11a, C1ql3, Casp3, Cbln1, Cbln2, Cbln4, Cln3, Cln5, Crh, Cygb, Dmrtb1, Epha5, Esr2, Foxp1, Gpr151, Gpr26, Gpr85, Herc2, Htr1a, Htr1b, Htr1d, Htr1f, Jph3,
Jph4, Lsamp, Manf, Mecp2, Ndn, Negr1, Neo1, Prkaca, Prkacb, Prkar1a, Prkar1b, Prkar2a, Prkar2b, Prmt8, Prokr2, Prox1, Rgma, Rgmb, Rxfp3, Scgn, Slc12a5, Slc17a5, Slc29a4, Slc30a3, Sorcs2,
Spock3, Timeless, Tipin, Tpp1, Trerf1, Unc5b, Unc5c, Unc5d

Structure: midline thalamic group
Identifier: EMAPA:35573
Parent terms: part of dorsal thalamus
Child terms with annotated genes: nucleus reuniens (15); paraventricular thalamic nucleus (59); paratenial nucleus (2)
